Disease: autosomal dominant intellectual developmental disorder 42
Species: Danio rerio
Database: Alliance of Genome Resources disease annotations
Description: An autosomal dominant intellectual developmental disorder that has material basis in an autosomal dominant mutation of the GNB1 gene on chromosome 1p36.33.
Identifier: DOID:0070072
Synonyms: autosomal dominant mental retardation 42; autosomal dominant non-syndromic intellectual disability 42; GLOBAL DEVELOPMENTAL DELAY-NEURO-OPHTHALMOLOGICAL ABNORMALITIES-SEIZURES-INTELLECTUAL DISABILITY SYNDROME; INTELLECTUAL DISABILITY, AUTOSOMAL DOMINANT 42; MRD42
Parent terms: is a autosomal dominant intellectual developmental disorder
Evidence codes: IEA electronic annotation

Associated genes (2):
- gnb1b (G protein subunit beta 1b): implicated via orthology, IEA based on GNB1 (Hsa)
- gnb1a (G protein subunit beta 1a): implicated via orthology, IEA based on GNB1 (Hsa)
